Transcription factor: NKX2-8 (NK2 homeobox 8)
Species: Homo sapiens
Database: ChEA3 tissue library, other lower GI
Content: genes co-expressed with the factor in samples of this tissue

Co-expressed genes (300):
FAM166AP10, RP11-101E5.2, RP11-446P9.1, TMEM97P2, GTF2IP3, OR4A6P, RP11-701P16.3, CHCHD2P3, RP11-570J4.2, RP11-790I12.3, RP11-791G16.5, HNRNPMP2, RP11-286H14.1, RPL7AP56, RP3-474G15.1, PPP6R2P1, ABC12-47043100G14.2, ABC8-43014700C16.1, ABC9-43961700F1.1, ABHD17AP7, AC004074.4, AC004866.1, AC004911.2, AC005042.1, AC005176.3,
AC005626.3, AC006070.12, AC006133.3, AC006335.10, AC006335.6, AC006366.3, AC006499.9, AC006548.26, AC006989.2, AC007274.2, AC007274.5, AC007322.1, AC007322.3, AC007322.5, AC007322.7, AC007742.3, AC007967.3, AC008173.1, AC008622.1, AC008641.1, AC008746.9, AC008984.5, AC009121.1, AC009161.1, LINC03052,
AC009237.4, AC009237.6, AC009480.4, AC009491.1, AC009892.2, AC009945.4, AC009947.2, AC009947.5, AC009969.1, AC010086.5, AC010141.4, AC010141.6, AC010141.8, AC010154.2, AC010468.3, AC010518.2, AC010518.3, AC011233.2, AC011380.1, AC012078.2, AC012363.1, AC013403.13, AC013442.1, AC015818.6, AC016734.1,
AC017019.1, AC017080.1, AC018880.2, AC018892.8, AC018902.1, AC022210.1, AC023274.4, AC026449.1, AC027124.3, AC037482.2, AC053503.2, AC055866.1, AC063956.1, AC063956.2, AC069157.1, AC069499.1, AC073130.2, AC073143.1, AC073987.2, AC074033.1, AC078974.2, AC079150.2, AC079907.1, AC083939.1, AC087499.8,
AC087651.2, AC090955.5, AC091304.1, AC092578.1, AC097463.2, AC097499.2, AC098784.1, AC103563.3, AC103563.6, AC104581.1, AC105009.1, AC105443.2, AC106883.1, AC107399.1, AC109638.1, AC112719.1, AC114755.2, AC114814.2, AC126407.1, AC127391.3, AC133104.2, AC136352.1, AC137675.1, AC139712.1, AC140725.8,
ACTR3BP6, AE000659.41, AF196972.10, AF228730.5, AF254982.2, AF277315.19, AGPAT5P1, AKR1B1P4, AL031601.4, AL049872.1, AL050303.12, AL133475.1, AL135842.1, AL138751.1, AL158839.1, AL162151.3, AL162426.1, AL356135.1, AP000350.8, AP000351.4, AP000457.2, AP001342.1, AP001888.1, AP006288.1, ARF4P3,
ARL2BPP10, ART2BP, ATG4AP1, ATP6V0E1P4, B3GNTL1P2, B4GALNT2P1, BOD1P2, BPY2DP, BRK1P2, BTG4P1, BX682235.1, C2orf69P4, CA5AP1, CCDC166, CCDC34P1, CDRT15P2, CDY12P, CDY13P, CDY14P, CDY15P, CDY17P, CDY18P, CDY19P, CDY1B, CDY20P,
CDY23P, CDY2B, CDY3P, CDY5P, CDY6P, CDY8P, CDY9P, CFTRP1, CFTRP2, CH17-132F21.4, CH17-184J24.2, CH17-184J24.3, CH17-184J24.4, CH17-184J24.5, CH17-212P11.6, CH17-219N22.1, CH17-220P3.1, CH17-220P3.2, CH17-220P3.3, CH17-223I5.10, CH17-223I5.7, CH507-154B10.3, CHEK2P3, CLUHP1, COL11A2P1,
COX17P1, COX6CP5, COX6CP8, CR759815.1, CR847794.1, CRIP1P2, CRPP1, CRYGGP, CST9LP2, CSTP1, CT45A2, CT45A8, CT45A9, CT476828.1, CT476828.10, CT476828.12, CT476828.13, CT476828.14, CT476828.15, CT476828.16, CT476828.17, CT476828.18, CT476828.19, CT476828.2, CT476828.23,
CT476828.24, CT476828.25, CT476828.3, CT476828.4, CT476828.6, CT476828.7, CT476828.8, CT476828.9, CT47A1, CT47A10, CT47A2, CT47A3, CT47A4, CT47A5, CT47A8, CT47A9, CTB-60B18.17, CTBP2P1, CTC-233O10.1, CTC-281M20.3, CTC-369M3.1, CTC-457E21.7, CTC-550B14.10, CTD-2008P7.7, CTD-2011G17.1,
CTD-2020P22.1, CTD-2031P19.4, CTD-2054H24.1, CTD-2057D4.2, CTD-2144E22.11, CTD-2151L9.2, CTD-2194M22.1, CTD-2200P10.3, CTD-2230M5.1, CTD-2267G17.2, CTD-2269E23.4, CTD-2272G21.1, CTD-2272G21.3, CTD-2331H12.9, CTD-2335L22.6, CTD-2336O2.4, CTD-2345H1.1, CTD-2358C21.2, CTD-2526A2.6, CTD-2526L21.2, CTD-2533K21.2, CTD-2564P9.3, CTD-2579N5.4, CTD-3073N11.5, CTD-3093M3.1,
CTD-3107M8.1, CTD-3216D2.4, CU104787.1, CXorf51B, CYCSP12, CYCSP30, CYCSP46, CYCTP, CYP3A54P, DASS-23B5.2, DASS-397D15.4, DASS-397D15.5, DAZ3, DEFA7P, DEFB106B, DEFB108A, DEFB108C, DEFB108D, DEFB110, DEFB116, DEFB117, DEFB130A, DEFT1P2, DLGAP5P1, DNAJC19P2
